SOSS complex
Rattus norvegicus, Gene Ontology annotations

A protein complex that functions downstream of the MRN complex to promote DNA repair and the G2/M checkpoint. The SOSS complex associates with single-stranded DNA at DNA lesions and is composed of SOSS-B (SOSS-B1/OBFC2B or SOSS-B2/OBFC2A), SOSS-A/INTS3 and SOSS-C/C9orf80.

Identifier: GO:0070876
Parent terms: is a nuclear protein-containing complex
Aspect: cellular component
Evidence codes: IBA biological aspect of ancestor; IEA electronic annotation; ISO sequence orthology; ISS sequence or structural similarity

Genes annotated directly (4):
- Inip (INTS3 and NABP interacting protein): part of, IEA; IBA; ISO
- Ints3 (integrator complex subunit 3): part of, IEA; ISO
- Nabp1 (nucleic acid binding protein 1): part of, ISS; IBA; ISO
- Nabp2 (nucleic acid binding protein 2): part of, ISS; IBA; ISO
